GO term: asparagine-tRNA ligase activity
Species: Bos taurus
Database: Gene Ontology annotations
Description: Catalysis of the reaction: L-asparagine + ATP + tRNA(Asn) = AMP + Asn-tRNA(Asn) + diphosphate + 2 H+.
Identifier: GO:0004816
Synonyms: asparaginyl-tRNA synthetase activity
Parent terms: is a aminoacyl-tRNA ligase activity
Aspect: molecular function
Evidence codes: IBA biological aspect of ancestor; IEA electronic annotation

Genes annotated directly (1):
- NARS1 (asparaginyl-tRNA synthetase 1): enables, IEA; IBA
